Organism: Mus musculus
Source: CellMarker 2.0
Tissue: Muscle
Condition: normal

Marker genes (3):
- Cd3d (CD3 antigen, delta polypeptide): experiment (PMID 34341534)
- Nkg7 (natural killer cell group 7 sequence): experiment (PMID 34341534)
- Ptprc (protein tyrosine phosphatase receptor type C): reported as Cd45; experiment (PMID 34341534)

Cell type: T cell, Muscle
Cell Ontology: CL:0000084
Papers: Computational reconstruction of the signalling networks surrounding implanted biomaterials from single-cell transcriptomics. Nature biomedical engineering 2021 (PMID 34341534)
